# response to nutrient levels

Organism: Arabidopsis thaliana
Source: Gene Ontology annotations
Aspect: biological process
Evidence codes: IDA direct assay; IEP expression pattern; IMP mutant phenotype

Any process that results in a change in state or activity of a cell or an organism (in terms of movement, secretion, enzyme production, gene expression, etc.) as a result of a stimulus reflecting the presence, absence, or concentration of nutrients.

Genes annotated directly (6):
- AT1G07650 (Leucine-rich repeat transmembrane protein kinase): acts upstream of or within, IDA PMID:32308664
- AT3G07350 (sulfate/thiosulfate import ATP-binding protein, putative (DUF506)): involved in, IEP PMID:35312071
- ATCES1 (Alkaline phytoceramidase (aPHC)): acts upstream of or within, IMP PMID:29341143
- CEP3 (Cysteine proteinases superfamily protein): acts upstream of or within, IMP PMID:31173100
- AT4G32480 (sugar phosphate exchanger, putative (DUF506)): involved in, IEP PMID:35312071
- AT2G20670 (sugar phosphate exchanger, putative (DUF506)): involved in, IEP PMID:35312071

Further genes annotated to more specific terms (279):
5PTASE13, ABCG37, ACDO1, ACO1, ACO2, AGL26, AGL44, AKINBETA1, AL6, ALN, APG5, APG7, APG8A, APG8H, APS2, APS3, ASN1, AT1G04770, AT1G06830, AT1G12080, AT1G12390, AT1G15730, AT1G16950, AT1G18420, AT1G18910,
AT1G21400, AT1G22160, AT1G22730, AT1G25550, AT1G26520, AT1G29290, AT1G34047, AT1G43910, AT1G47395, AT1G47400, AT1G47485, AT1G53885, AT1G53903, AT1G55460, AT1G59835, AT1G62420, AT1G62480, AT1G62880, AT1G66180, AT1G67480, AT1G72180, AT1G78020, AT1G78830, AT1G79600, AT2G23440,
AT2G25690, AT2G30766, AT2G35612, AT2G36255, AT2G44670, AT2G47880, AT3G07700, AT3G13610, AT3G22550, AT3G24120, AT3G25790, AT3G25795, AT3G42770, AT3G48390, AT3G49630, AT3G49720, AT3G50210, AT3G50610, AT3G54470, AT3G59370, AT3G59930, AT3G63230, AT4G11393, AT4G12090, AT4G17670,
AT4G33070, AT4G35270, AT4G39690, AT5G03545, AT5G11460, AT5G20700, AT5G22794, AT5G33355, AT5G35735, AT5G47060, AT5G53420, AT5G63060, AT5G63190, AT5G65040, AT5G66815, AT5G66816, AtATG18a, ATG10, ATG18G, ATG18H, ATG6, ATG8B, ATG8C, ATG8D, ATG8E,
ATG8F, ATG8G, ATG8H, ATH13, ATL15, ATSDI1, BCA3, BCA4, BCA5, BCA6, BCDH BETA1, BCE2, BETA-UP, BGLU21, BGLU42, BHLH100, BHLH101, BHLH32, bHLH38, bHLH39, BOR1, BOR4, BTS, bZIP1, BZIP53,
BZO2H3, CA1, CA2, CARA, CARB, CAT1, CAT2, CAT3, CBL1, CEP7, CEP8, CGLD27, CGR3, CIPK23, CIPK9, CLE14, CNI1, DCL2, DGD2, DIN11, DIN4, DIN9, DiT1, DIT2.1, DL1,
DUR3, EBP, ECIP1, EFS, EIL1, EIL3, ETO1, FBH4, FBX2, FRD3, G18F, GCN2, GDH1, GLT1, GLU1, GLU2, GRF3, GRH1, GRV2, GS2, HK3, HOS10, HRS1, ILA, IREG2,
KIN10, LAC12, LPR1, LPR2, LSU1, LSU2, MEE31, MGD2, MGDC, MGL, MIPS2, MYB10, MYB2, MYB28, MYB29, MYB34, MYB62, MYB72, NAC100, ndhJ, NIP5;1, NIP6;1, NIT3, NPC3, NPC5,
NPX1, NRT1.6, NUDT16, NUDT17, NUDT18, NUDT21, NUDT4, NUDX13, PAH1, PAH2, PAP10, PAP11, PAP12, PAP19, PAP25, PAP5, PAP6, PCAP1, PCK1, PDR2, PERK13, PES1, PES2, PHF1, PHO1,
PHO1;H1, PHO2, PHR1, PHT1;1, PHT1;2, PLDEPSILON, PLDP2, PPC1, PPCK2, PR1, PRP3, PS2, PTAC17, PYD1, PYD2, PYD4, PYE, PYRB, RAPTOR1, RAPTOR2, RGF1, RGF2, RHS13, RIF10, RNS1,
SAB, SEH1H, SERAT2;1, SIZ1, SNF4, SPL7, SPX1, SPX2, SPX3, SPX4, SQD1, SQD2, SS2, SUE4, SULTR1;2, SUS4, SWEET16, SWEET17, TAR2, THIC, TIR1, TOM40, UGP1, UPP, VIP1,
VPS41, WOL, WRKY6, XIP1

Identifier: GO:0031667
Parent terms: is a response to stimulus
Child terms with annotated genes: response to nutrient (14); carbon utilization (8); nitrogen utilization (8); cellular response to nutrient levels (199); response to starvation (237)
